Organism: Rattus norvegicus
Source: Rat Genome Database disease ontology annotations
Evidence codes: ISO sequence orthology

Genes annotated directly (1):
- Kif5a (kinesin family member 5A): ISO from OMIM; ISO from ClinVar PMID:17576681

Disease: amyotrophic lateral sclerosis type 25
An amyotrophic lateral sclerosis that is characterized by rapidly progressive muscle weakness and death due to respiratory failure and that has material basis in heterozygous mutation in the KIF5A gene on chromosome 12q13. ALS25 may have a lower median age at onset (46.5 years) and longer median survival (10 years) than that found in epidemiologic studies (62.5 years and 20 to 30 months, respectively).
Identifier: DOID:0081379
Synonyms: ALS25; amyotrophic lateral sclerosis 25; KIF5A-related amyotrophic lateral sclerosis
Parent terms: is a autosomal dominant disease; is a amyotrophic lateral sclerosis
